Gene list: PMC7940623-41467 2021 21725 MOESM11 ESM.xlsx-Extended Data Table 9 regulons-POU4F3 Extended POU4F3
Species: Homo sapiens
Database: Enrichr library Rummagene transcription factors
Study: PMC7940623
Set type: gene sets mined from supplementary tables of open-access papers
Resource: https://rummagene.com/

Genes (53):
- BCL11A (BCL11 transcription factor A)
- BCL11B (BCL11 transcription factor B)
- BRINP1 (BMP/retinoic acid inducible neural specific 1)
- C1QTNF1 (C1q and TNF related 1)
- CABP7 (calcium binding protein 7)
- CACNA1E (calcium voltage-gated channel subunit alpha1 E)
- CALN1 (calneuron 1)
- CD2AP (CD2 associated protein)
- CNIH3 (cornichon family AMPA receptor auxiliary protein 3)
- COL25A1 (collagen type XXV alpha 1 chain)
- CPT1A (carnitine palmitoyltransferase 1A)
- CREB5 (cAMP responsive element binding protein 5)
- CTBP2 (C-terminal binding protein 2)
- CTNND2 (catenin delta 2)
- DAGLA (diacylglycerol lipase alpha)
- DCUN1D4 (defective in cullin neddylation 1 domain containing 4)
- EBF2 (EBF transcription factor 2)
- EBF4 (EBF transcription factor 4)
- EFNA3 (ephrin A3)
- EMB (embigin)
- EPB41L3 (erythrocyte membrane protein band 4.1 like 3)
- GNG8 (G protein subunit gamma 8)
- GPSM2 (G protein signaling modulator 2)
- KCNC4 (potassium voltage-gated channel subfamily C member 4)
- LEMD1 (LEM domain containing 1)
- LRRC4C (leucine rich repeat containing 4C)
- LY75 (lymphocyte antigen 75)
- LY75-CD302 (LY75-CD302 readthrough)
- MAP2 (microtubule associated protein 2)
- MBNL1 (muscleblind like splicing regulator 1)
- MYO1B (myosin IB)
- NFIB (nuclear factor I B)
- NFIX (nuclear factor I X)
- NRP2 (neuropilin 2)
- ORAI2 (ORAI calcium release-activated calcium modulator 2)
- PAQR8 (progestin and adipoQ receptor family member 8)
- PDE1A (phosphodiesterase 1A)
- PIP5K1B (phosphatidylinositol-4-phosphate 5-kinase type 1 beta)
- PLCE1 (phospholipase C epsilon 1)
- POU4F3 (POU class 4 homeobox 3)
- RAB8B (RAB8B, member RAS oncogene family)
- SAMD11 (sterile alpha motif domain containing 11)
- SDCCAG8 (SHH signaling and ciliogenesis regulator SDCCAG8)
- SH3D19 (SH3 domain containing 19)
- SLC8A2 (solute carrier family 8 member A2)
- STEAP3 (STEAP3 metalloreductase)
- STX11 (syntaxin 11)
- SYNPO (synaptopodin)
- SYT16 (synaptotagmin 16)
- SYTL3 (synaptotagmin like 3)
- TMEM200C (transmembrane protein 200C)
- USP6NL (USP6 N-terminal like)
- ZEB2 (zinc finger E-box binding homeobox 2)
